AT3G10580 binding targets
Arabidopsis thaliana, Plant Cistrome DAP-seq (O'Malley et al. 2016)

Family: MYBrelated
Product: Homeodomain-like superfamily protein
GEO sample: GSM1925494
Assay: DAP-seq on PCR-amplified, unmethylated leaf genomic DNA
Peaks: 5180
Target rule: peak summit from 1,000 bp upstream to 200 bp downstream of the gene start

Genes with a peak near their start (1902):
4CL1, 4CL2, 5PTASE11, AAC2, AAE14, AAE16, AARE, AATP1, ABCB1, ABCE3, ABCG16, ABCG18, ABCG43, ABCG5, ABF1, ACA4, ACHT4, ACLA-2, ACR11, ACR6, ACS10, ACS4, ACX1, ACX2, ACX3,
ACX4, ADF10, ADT6, AFB5, AGC1.5, AGL21, AGL41, AGL42, AGL61, AGL66, AGL95, AGL99, AGO7, AGT3, AHP3, AIM1, AIRP2, AKR2B, ALA2, ALPHA-VPE, AMY3, ANT1, AO4, AP19, AP3,
APL1, APPR6, APR1, APX5, ARGOS, ARI9, ARL, arpc2b, ARR3, ARR7, AS2, ASD1, ASIL2, ASN1, AT1G01225, AT1G01570, AT1G02380, AT1G03260, AT1G03270, AT1G03620, AT1G03920, AT1G04470, AT1G04480, AT1G04770, AT1G05450,
AT1G05970, AT1G05990, AT1G06550, AT1G06560, AT1G06645, AT1G06790, AT1G07040, AT1G07119, AT1G07220, AT1G07270, AT1G07450, AT1G07460, AT1G07700, AT1G07750, AT1G07795, AT1G07985, AT1G08040, AT1G09200, AT1G09880, AT1G10110, AT1G10300, AT1G10740, AT1G10750, AT1G10800, AT1G11040,
AT1G11050, AT1G11175, AT1G11230, AT1G11660, AT1G12050, AT1G12244, AT1G12440, AT1G12530, AT1G12590, AT1G13390, AT1G13460, AT1G14040, AT1G14430, AT1G14640, AT1G14688, AT1G15150, AT1G15165, AT1G15170, AT1G15175, AT1G15180, AT1G15290, AT1G15385, AT1G15450, AT1G15590, AT1G15730,
AT1G15740, AT1G16000, AT1G16870, AT1G17030, AT1G17300, AT1G17520, AT1G17830, AT1G18270, AT1G18280, AT1G18415, AT1G18440, AT1G18460, AT1G18660, AT1G18735, AT1G18990, AT1G19115, AT1G19190, AT1G19500, AT1G19930, AT1G19970, AT1G21326, AT1G21327, AT1G21440, AT1G21470, AT1G21530,
AT1G21680, AT1G22060, AT1G22120, AT1G22510, AT1G23350, AT1G23390, AT1G23650, AT1G24010, AT1G24530, AT1G25472, AT1G26218, AT1G26370, AT1G26620, AT1G26665, AT1G26815, AT1G27213, AT1G27610, AT1G27890, AT1G28020, AT1G28030, AT1G28090, AT1G28100, AT1G28180, AT1G28400, AT1G28530,
AT1G29110, AT1G29480, AT1G29640, AT1G30590, AT1G30720, AT1G31710, AT1G32385, AT1G33050, AT1G33700, AT1G33780, AT1G33970, AT1G34047, AT1G34220, AT1G34418, AT1G34640, AT1G35333, AT1G36925, AT1G36942, AT1G37020, AT1G42960, AT1G43770, AT1G44000, AT1G44542, AT1G44970, AT1G45150,
AT1G45231, AT1G45248, AT1G45332, AT1G45403, AT1G47280, AT1G47530, AT1G47730, AT1G47740, AT1G47940, AT1G47980, AT1G49260, AT1G49290, AT1G49330, AT1G49360, AT1G49470, AT1G49570, AT1G49650, AT1G49800, AT1G50270, AT1G50410, AT1G50930, AT1G51120, AT1G51130, AT1G51380, AT1G51560,
AT1G51745, AT1G52000, AT1G52070, AT1G52140, AT1G52220, AT1G52325, AT1G52342, AT1G52680, AT1G52710, AT1G52810, AT1G52820, AT1G52990, AT1G53025, AT1G53366, AT1G53370, AT1G53400, AT1G53460, AT1G53541, AT1G53542, AT1G53543, AT1G53620, AT1G54775, AT1G55210, AT1G55220, AT1G55230,
AT1G55590, AT1G56220, AT1G56385, AT1G56700, AT1G56720, AT1G57613, AT1G58037, AT1G58090, AT1G58220, AT1G58225, AT1G59453, AT1G59550, AT1G59790, AT1G59865, AT1G60370, AT1G60410, AT1G60750, AT1G60913, AT1G61370, AT1G61688, AT1G62240, AT1G62270, AT1G62420, AT1G62510, AT1G62590,
AT1G62680, AT1G63140, AT1G63290, AT1G63295, AT1G63522, AT1G63530, AT1G63600, AT1G64370, AT1G64610, AT1G64628, AT1G64680, AT1G64890, AT1G65230, AT1G65720, AT1G65810, AT1G65870, AT1G66110, AT1G66245, AT1G66310, AT1G66510, AT1G66790, AT1G66810, AT1G67455, AT1G67700, AT1G67850,
AT1G68160, AT1G68230, AT1G68845, AT1G68920, AT1G68940, AT1G68945, AT1G68960, AT1G69252, AT1G69470, AT1G69570, AT1G69610, AT1G69890, AT1G70450, AT1G70750, AT1G71528, AT1G71680, AT1G71780, AT1G71840, AT1G71970, AT1G72060, AT1G72160, AT1G72170, AT1G72180, AT1G72200, AT1G72240,
AT1G72510, AT1G72640, AT1G72645, AT1G72820, AT1G72950, AT1G73160, AT1G73530, AT1G73602, AT1G73610, AT1G73750, AT1G73875, AT1G73920, AT1G74730, AT1G74820, AT1G74840, AT1G75260, AT1G75290, AT1G75530, AT1G75550, AT1G75560, AT1G75570, AT1G75580, AT1G76170, AT1G76230, AT1G76270,
AT1G76800, AT1G77370, AT1G77480, AT1G77520, AT1G77670, AT1G77700, AT1G78020, AT1G78060, AT1G78560, AT1G78640, AT1G78830, AT1G78995, AT1G79540, AT1G80130, AT1G80510, AT1G80530, AT1G80580, AT1G80831, AT2G01010, AT2G01020, AT2G01021, AT2G01023, AT2G02970, AT2G03040, AT2G04410,
AT2G04420, AT2G04570, AT2G04790, AT2G04900, AT2G06002, AT2G06845, AT2G07687, AT2G08986, AT2G09388, AT2G09838, AT2G10014, AT2G11778, AT2G14045, AT2G14095, AT2G14460, AT2G14692, AT2G14710, AT2G14860, AT2G14870, AT2G14878, AT2G15740, AT2G16019, AT2G16020, AT2G16760, AT2G17525,
AT2G17556, AT2G17580, AT2G17670, AT2G17680, AT2G17880, AT2G18210, AT2G18735, AT2G18740, AT2G18770, AT2G18917, AT2G19210, AT2G19350, AT2G20250, AT2G20805, AT2G20970, AT2G21185, AT2G21210, AT2G21300, AT2G21430, AT2G21720, AT2G21960, AT2G22200, AT2G22370, AT2G22530, AT2G22790,
AT2G22805, AT2G22807, AT2G22821, AT2G22880, AT2G22900, AT2G24030, AT2G24240, AT2G24280, AT2G24545, AT2G24550, AT2G24780, AT2G25185, AT2G25670, AT2G25964, AT2G26135, AT2G26800, AT2G27180, AT2G27260, AT2G27330, AT2G27340, AT2G27730, AT2G27740, AT2G27850, AT2G28220, AT2G28680,
AT2G28940, AT2G28960, AT2G28970, AT2G28990, AT2G29040, AT2G29210, AT2G29600, AT2G29628, AT2G29710, AT2G30320, AT2G30350, AT2G30650, AT2G30720, AT2G30730, AT2G31141, AT2G31790, AT2G31820, AT2G32295, AT2G32470, AT2G32500, AT2G32580, AT2G32970, AT2G33051, AT2G33160, AT2G33255,
AT2G33850, AT2G33855, AT2G34820, AT2G34910, AT2G35580, AT2G35585, AT2G36210, AT2G36290, AT2G36295, AT2G36500, AT2G36570, AT2G36770, AT2G36860, AT2G36916, AT2G37290, AT2G37370, AT2G37478, AT2G37480, AT2G37540, AT2G37880, AT2G37990, AT2G38152, AT2G38304, AT2G38690, AT2G38870,
AT2G39170, AT2G39415, AT2G39420, AT2G39490, AT2G39500, AT2G39620, AT2G39865, AT2G39870, AT2G39950, AT2G40008, AT2G40240, AT2G40435, AT2G40600, AT2G40820, AT2G41473, AT2G41710, AT2G41970, AT2G42750, AT2G42835, AT2G42860, AT2G42955, AT2G43270, AT2G43320, AT2G43440, AT2G43480,
AT2G44130, AT2G44430, AT2G44600, AT2G44660, AT2G44730, AT2G44735, AT2G45260, AT2G46120, AT2G46494, AT2G46540, AT2G46550, AT2G47120, AT2G47670, AT2G48030, AT3G01325, AT3G01326, AT3G02360, AT3G02560, AT3G02670, AT3G02880, AT3G03700, AT3G04140, AT3G04170, AT3G04300, AT3G04360,
AT3G04540, AT3G04650, AT3G05150, AT3G05230, AT3G05640, AT3G06170, AT3G06240, AT3G06390, AT3G06440, AT3G06750, AT3G07010, AT3G07250, AT3G07310, AT3G07522, AT3G07530, AT3G07920, AT3G08890, AT3G09010, AT3G09032, AT3G09035, AT3G09040, AT3G09050, AT3G09280, AT3G09310, AT3G09760,
AT3G09980, AT3G09990, AT3G10415, AT3G10880, AT3G10980, AT3G11110, AT3G11470, AT3G11560, AT3G11780, AT3G11800, AT3G12470, AT3G12830, AT3G12870, AT3G12880, AT3G13226, AT3G13228, AT3G13590, AT3G14067, AT3G14160, AT3G14600, AT3G14830, AT3G14860, AT3G14870, AT3G14960, AT3G15070,
AT3G15080, AT3G15180, AT3G15440, AT3G15450, AT3G15548, AT3G15550, AT3G15630, AT3G15760, AT3G15770, AT3G15930, AT3G16710, AT3G16880, AT3G17070, AT3G17130, AT3G17570, AT3G17830, AT3G18120, AT3G18260, AT3G18350, AT3G18773, AT3G18870, AT3G19360, AT3G19370, AT3G19615, AT3G19810,
AT3G20170, AT3G20340, AT3G20380, AT3G20390, AT3G20430, AT3G21330, AT3G21410, AT3G22022, AT3G22210, AT3G22436, AT3G22750, AT3G23080, AT3G23460, AT3G23660, AT3G23700, AT3G24068, AT3G24070, AT3G24080, AT3G24120, AT3G24180, AT3G24670, AT3G24710, AT3G24715, AT3G25120, AT3G25130,
AT3G25233, AT3G25240, AT3G25790, AT3G25855, AT3G26855, AT3G26950, AT3G27210, AT3G27510, AT3G27570, AT3G27900, AT3G29180, AT3G29720, AT3G31430, AT3G31910, AT3G31950, AT3G41761, AT3G41762, AT3G41768, AT3G41979, AT3G42380, AT3G42780, AT3G43270, AT3G44235, AT3G44326, AT3G44330,
AT3G44610, AT3G44690, AT3G44810, AT3G45200, AT3G45242, AT3G45410, AT3G45540, AT3G45620, AT3G45680, AT3G46170, AT3G46310, AT3G46410, AT3G46630, AT3G46650, AT3G46658, AT3G46750, AT3G47341, AT3G47800, AT3G48185, AT3G48840, AT3G48880, AT3G48900, AT3G49140, AT3G49450, AT3G49540,
AT3G49790, AT3G49950, AT3G50120, AT3G50123, AT3G50230, AT3G50290, AT3G50682, AT3G50730, AT3G50764, AT3G51320, AT3G51325, AT3G51400, AT3G51410, AT3G51710, AT3G52105, AT3G52240, AT3G52285, AT3G52790, AT3G52955, AT3G53320, AT3G53330, AT3G53370, AT3G53560, AT3G53650, AT3G54130,
AT3G54150, AT3G54160, AT3G54250, AT3G54400, AT3G54740, AT3G54830, AT3G55060, AT3G55070, AT3G55170, AT3G55180, AT3G55240, AT3G55780, AT3G56290, AT3G56300, AT3G56350, AT3G56360, AT3G56480, AT3G56600, AT3G56880, AT3G57100, AT3G57110, AT3G57890, AT3G57970, AT3G58140, AT3G58330,
AT3G58390, AT3G58860, AT3G59300, AT3G59630, AT3G59640, AT3G59940, AT3G60210, AT3G60380, AT3G60560, AT3G60710, AT3G61100, AT3G61105, AT3G61160, AT3G61930, AT3G61950, AT3G62180, AT3G62270, AT3G62380, AT3G62960, AT3G63090, AT3G63095, AT3G63445, AT4G00234, AT4G00238, AT4G00695,
AT4G00755, AT4G00990, AT4G01670, AT4G02210, AT4G02220, AT4G02300, AT4G02420, AT4G04480, AT4G04745, AT4G05070, AT4G05071, AT4G05470, AT4G05475, AT4G07950, AT4G08035, AT4G08210, AT4G08345, AT4G08351, AT4G08760, AT4G08790, AT4G10430, AT4G10510, AT4G11655, AT4G12530, AT4G12870,
AT4G12980, AT4G13620, AT4G13790, AT4G14272, AT4G14530, AT4G14720, AT4G14780, AT4G14990, AT4G15240, AT4G15545, AT4G15955, AT4G16070, AT4G16146, AT4G16447, AT4G16840, AT4G17250, AT4G17940, AT4G17990, AT4G18150, AT4G18850, AT4G18940, AT4G18950, AT4G19095, AT4G19390, AT4G19440,
AT4G19980, AT4G20160, AT4G20820, AT4G21630, AT4G21640, AT4G21720, AT4G21920, AT4G21926, AT4G22190, AT4G22217, AT4G22350, AT4G22485, AT4G22520, AT4G22530, AT4G22560, AT4G22753, AT4G23000, AT4G23390, AT4G23580, AT4G24060, AT4G24810, AT4G25180, AT4G25620, AT4G26288, AT4G26450,
AT4G26540, AT4G27340, AT4G27350, AT4G27570, AT4G27654, AT4G27720, AT4G28340, AT4G28350, AT4G28405, AT4G29020, AT4G29310, AT4G29690, AT4G29700, AT4G29905, AT4G29970, AT4G30230, AT4G30310, AT4G30540, AT4G30750, AT4G30760, AT4G30900, AT4G31020, AT4G31100, AT4G31320, AT4G31510,
AT4G31615, AT4G31620, AT4G31830, AT4G32030, AT4G32120, AT4G32272, AT4G32285, AT4G32470, AT4G32560, AT4G32610, AT4G32870, AT4G32900, AT4G32910, AT4G33080, AT4G33110, AT4G33120, AT4G33170, AT4G33865, AT4G34790, AT4G34840, AT4G34960, AT4G35080, AT4G35725, AT4G35730, AT4G35810,
AT4G35980, AT4G36000, AT4G36230, AT4G36440, AT4G36560, AT4G36600, AT4G36790, AT4G36820, AT4G36980, AT4G36988, AT4G37240, AT4G37295, AT4G37880, AT4G38820, AT4G38932, AT4G38940, AT4G39195, AT4G39470, AT4G39720, AT4G39753, AT4G39756, AT4G39970, AT4G40011, AT4G40040, AT4G40042,
AT5G01760, AT5G01890, AT5G02160, AT5G02550, AT5G02580, AT5G02990, AT5G03000, AT5G03250, AT5G03310, AT5G03560, AT5G04000, AT5G04060, AT5G04070, AT5G04610, AT5G04860, AT5G05250, AT5G05960, AT5G05985, AT5G06130, AT5G06220, AT5G06370, AT5G06380, AT5G06560, AT5G06770, AT5G07090,
AT5G07260, AT5G07571, AT5G08390, AT5G08750, AT5G09850, AT5G10160, AT5G10340, AT5G10580, AT5G11020, AT5G11570, AT5G11580, AT5G11650, AT5G11710, AT5G12340, AT5G12410, AT5G13760, AT5G14050, AT5G14110, AT5G14720, AT5G14790, AT5G14980, AT5G15180, AT5G15480, AT5G16160, AT5G16170,
AT5G16375, AT5G16640, AT5G16920, AT5G16960, AT5G17650, AT5G17750, AT5G18310, AT5G18760, AT5G18770, AT5G18910, AT5G19060, AT5G19230, AT5G19315, AT5G19390, AT5G19485, AT5G19700, AT5G20120, AT5G20820, AT5G20890, AT5G22580, AT5G22670, AT5G22700, AT5G22930, AT5G23110, AT5G23330,
AT5G23830, AT5G23840, AT5G23890, AT5G23970, AT5G24480, AT5G24490, AT5G24570, AT5G24580, AT5G24610, AT5G24890, AT5G25070, AT5G25080, AT5G26110, AT5G26670, AT5G26731, AT5G27370, AT5G27530, AT5G27790, AT5G27800, AT5G27850, AT5G27889, AT5G27890, AT5G27930, AT5G27967, AT5G28463,
AT5G28500, AT5G28720, AT5G35120, AT5G35170, AT5G35290, AT5G35300, AT5G35480, AT5G35930, AT5G37690, AT5G37870, AT5G38212, AT5G38350, AT5G38510, AT5G38520, AT5G39220, AT5G39350, AT5G39645, AT5G40400, AT5G40660, AT5G40670, AT5G40945, AT5G41050, AT5G41060, AT5G41110, AT5G42010,
AT5G42223, AT5G42232, AT5G42430, AT5G42680, AT5G42785, AT5G42895, AT5G43020, AT5G43310, AT5G43410, AT5G43520, AT5G43535, AT5G43540, AT5G43550, AT5G43770, AT5G44080, AT5G44320, AT5G44330, AT5G44860, AT5G44940, AT5G45095, AT5G45220, AT5G45360, AT5G45450, AT5G45760, AT5G45775,
AT5G46040, AT5G46150, AT5G46170, AT5G46620, AT5G46630, AT5G47180, AT5G47190, AT5G47380, AT5G47510, AT5G47700, AT5G47710, AT5G47900, AT5G48630, AT5G48790, AT5G49040, AT5G49050, AT5G49320, AT5G49448, AT5G49540, AT5G49640, AT5G50220, AT5G50340, AT5G50345, AT5G50801, AT5G50900,
AT5G51000, AT5G51010, AT5G51390, AT5G51530, AT5G51540, AT5G51590, AT5G51680, AT5G51795, AT5G51950, AT5G52150, AT5G52330, AT5G52430, AT5G52670, AT5G52880, AT5G53570, AT5G53592, AT5G54148, AT5G54540, AT5G54760, AT5G54830, AT5G54890, AT5G55010, AT5G55180, AT5G55650, AT5G55840,
AT5G55860, AT5G56100, AT5G56260, AT5G56570, AT5G56990, AT5G57650, AT5G57655, AT5G58210, AT5G58340, AT5G58480, AT5G58490, AT5G58540, AT5G58620, AT5G58784, AT5G58787, AT5G58800, AT5G59080, AT5G59105, AT5G59740, AT5G59990, AT5G60580, AT5G60760, AT5G61190, AT5G61300, AT5G61620,
AT5G61830, AT5G61865, AT5G62210, AT5G62350, AT5G62570, AT5G62865, AT5G63070, AT5G63350, AT5G63520, AT5G63740, AT5G64090, AT5G64120, AT5G64505, AT5G64540, AT5G65005, AT5G65120, AT5G65180, AT5G65205, AT5G65207, AT5G65305, AT5G65560, AT5G65660, AT5G65820, AT5G65900, AT5G66050,
AT5G66310, AT5G66520, AT5G66710, AT5G67200, ATA1, ATAF1, ATARCA, ATATH8, ATAUX2-11, ATCHX5, ATCSLB05, ATERDJ3B, ATG12A, ATG8G, AtIPCS1, ATL8, ATLP-1, ATMAP65-6, ATMDAR2, ATPC1, ATPMEPCRB, ATRPAC42, ATSPO11-1, ATXRCC1, AVP1,
B70, BAG1, BAG6, BAM4, BAS, BASS2, BAT5, BBC1, BBD1, BBX27, BCAT-1, BCAT3, BCE2, BEN1, BGLU22, BGLU25, BGLU44, BGLU45, BIL4, BIO1, BIOF, BLH6, BLH7, BLOS1, BMY3,
BNQ3, BRS1, BRU6, BRX-LIKE3, BSK7, BTF3, BUB3.1, bZIP, bZIP1, bZIP19, C4H, CA1, CAM3, CAM9, CASP5, CB5-B, CBL1, CCB3, CCL, CCR1, CDEF1, CDF2, CDKC;1, CEJ1, CEL5,
CER2, CER3, CHIL, CHR11, CHR4, CHX6B, CID3, CID6, CIPK17, CIPK18, CIPK23, CKB2, CKI1, ckl4, CKX7, CLE40, CLPS3, CLS, CLT1, CNGC6, CNGC7, COL3, COR27, COW1, CP29,
cpHsc70-2, CPI1, CPK14, CPK15, CPK22, CPK27, CPK31, CPR1, cPT5, CPUORF7, CRF12, CRK, CRK18, CRK19, CRK2, CRK37, CRLK1, CRR4, CRY2, CS26, CSY1, CTC1, cwINV4, CYCD2;1, CYCP2;1,
CYCP3;2, CYCP4;3, CYP702A8, CYP706A5, CYP71B35, CYP77A5P, CYP78A7, CYP79A2, CYP79B3, CYP81D1, CYP81D5, CYP81D7, CYP89A6, CYP96A11, CYP96A2, CYP96A9, CYSC1, CYSD1, DAD2, DAG1, DAU2, DAZ1, DBR1, DCL4, DCP5-L,
DEG15, DEG2, DER1, DET1, DFD, DGAT3, DHDPS1, DHNAT1, DHS1, DIN4, DIR1, DL1D, DPB2, DPD1, DREB2C, DRL1, DRP5A, DSEL, DUF6, EBF2, ECIP1, ECT1, EDA41, EDS1, EER4,
EFE, eIFiso4G1, ELF8, EMB1270, emb1513, EMB1586, EMB2261, EMB2761, EMB2775, EMB2786, EMB3111, EMP1, ENDO5, ENODL17, ERD15, ERF1, ERF73, ETP1, EXO70A2, EXPA17, EXPA18, FAB1C, FANCM, FAR1, FBA4,
FBA6, FBH4, FDM5, FER, Fes1C, FH6, FIB1, FIO1, FLA15, FLR1, FLS2, FLS5, FMO, FMO GS-OX1, FPF1, FRO6, FSD1, FT, FUR1, FUS3, FUT4, G18E, G6PD5, GA2OX4, GAE5,
GAMMA CA3, GATA14, GCP1, GDH3, GDPD2, GDU1, GEA6, GH9B13, GHS1, GLN1.3, GLN1;4, GLTP1, GLX2-1, GLYI4, GolS10, GPP1, GPX7, GRF2, GRIK1, GSL04, GSL8, GSTF10, GSTT3, GSTU1, GSTZ1,
GT-1, GTE3, GXM3, HAOX2, HCHIB, HDG3, HDT4, HEMD, HEME2, HGO, HIT3, HMG1, HOS3-1, HPR, HR2, HSF4, HSL2, HSP93-III, HUB1, HYP1, IAA5, IBH1, ICME-LIKE2, IMB1, IMPA-5,
INT1, INT4, IP5PI, IQD13, iqd17, IQD3, IREG2, IRX1, IRX12, J11, J8, JAZ10, JOSL, KAB1, KASI, KAT5, KCO3, KINESIN-12B, KNAT4, KT1, KUP7, LAF1, LAP1, LBD14, LBD20,
LBD35, LBD40, LCR12, LCR2, LCR20, LCR52, LCR7, LDOX, LEA, LEA7, Lhca5, LINC2, LOG5, LON2, LOX2, LPP3, LPPbeta, LPR1, LRX2, LSU3, LTA2, LTO1, LUP1, LysoPL2, M10,
MAC5B, MAM1, MAP70-5, MAPKKK14, MAPKKK21, MAPKKK6, MAPR3, MC4, MCCA, MCM2, MCM8, MDP40, MED19A, MEE3, MEE32, MEE5, MEF20, MES15, MES6, MFP2, MGT7, MIOX1, MIR156h, MIR158b, MIR164b,
MIR169b, MIR396b, MIR397a, MIR402, MIR404, MIR418, MIR865, MKK9, ML1, MLP31, MPK1, MPK14, MPK17, MPK19, MPK20, MRL1, MRU1, MSH4, MTHFR1, mtLPD1, MTPA2, MYB0, MYB105, MYB11, MYB120,
MYB24, MYB27, MYB3, MYB4, MYB53, MYB6, MYB84, MYBC1, NAC019, NAC062, NAC063, NAC6, NAI1, NDC1, NF-YB3, NF-YC10, NF-YC9, NFXL2, NGA2, NGA3, NIP2, NP3, NRAMP1, NRPB1, NRPB2,
NRPD2A, NRT2.3, NSH3, NUDT21, NUDT24, NUDT8, NYE1, OBE2, OBF5, OBP1, OFP17, OFP18, OFP2, OFP5, OLEO3, OPR2, ORP1C, OTLD1, OTP85, OTS2, OVA2, OXP1, P4H5, P5CS1, PAL4,
PAM68, PAP13, PARC6, PBL1, PCK2, PCL1, PCNA2, PDCB3, PDE340, PDE345, PDF1A, PDH-E1 ALPHA, PDLP4, PEL1, PELPK2, PEN2, PERK10, PERK12, PES1, PETE1, PEX12, PEX3-1, PFA-DSP3, PGR5-LIKE A, PGSIP5,
PHF1, PHIP1, PHT2;1, PHT3;1, PI4K GAMMA 1, PIL6, PIP1;5, PIP2;8, PLPB, PMAT1, PME38, PMP22, PMT5, PMT6, PNC2, PnsB5, POLD3, PPa4, PPa5, PPC2, PPL1, PPR2, PPT2, PRA1.A2, PREP1,
PROPEP3, PRP3, PRR3, PSAD-1, PSAE-1, PSAE-2, PSAH-1, PSAH2, PSAN, PSB27, PSBO1, PSBP-1, PSBR, PSBX, PSD2, PSD3, PSI-P, PSK2, PTAC13, PTR5, PTR6, PUB12, PUCHI, PUM18, PUM2,
PYL5, PYR4, PYRB, QQS, QSOX1, QSOX2, QUA1, QWRF4, RAB1A, RAB28, RABA6a, RABG3E, RAD23C, RALFL10, RALFL18, RALFL29, RALFL32, RAP2.4, RBCS3B, RBK2, RBL3, RBP1, RCY1, RD19, RD20,
RECQSIM, REME1, REN1, RGE1, RHA1, RHM1, RIBA2, RIBA3, RID3, RL3, RLK, RLM1, RLP27, RMA2, ROP2, ROPGEF11, ROPGEF5, ROPGEF6, RPL18AA, RPL27, RPS18C, RPS19, RPS5B, RPT2, RRA2,
RRF, RRTF1, RS27A, RS40, RTFL14, RTFL15, RTL2, RTV1, RUL1, RUP2, RVE1, RWP1, SAPX, SARD1, SBPASE, SCAMP2, SCL21, SCO1, SCO3, SCP2, SCPL13, SCPL27, scpl48, SCPL49, SCRL22,
SD2-5, SDC, SDG14, SDH7, SEN1, SEP2, SESA5, SETH5, SGP2, SK42, SKIP1, SKIP6, SKOR, SKP2A, SKS2, sks5, SLAH1, SLP3, SMO1-2, SMU2, SNAP33, SNG1, SNRK2.7, SOFL2, SOS3,
SOS4, SPD1, SQE6, SR, SR34a, SRF2, SRO1, SRO2, SRS4, SS2, SSP4b, STE14A, STO, STP1, STP12, STP4, STR18, STS, STY2, STY8, SUC2, SUMO3, SURF1, SUS4, SUT4,
SVR1, SWEET10, SWEET13, SWEET14, SWI3B, SYP131, SYP81, TAF12, TAFII21, TAPX, TBL27, TBL7, TBL8, TCP17, TDP1, TES, TET14, TET3, THA1, THIC, THO1, THY-1, TI1, Tic22-III, Tic62,
TIL1, TIN1, TIP1;3, TLP-3, TLP1, TLP18.3, TOC132, TPPJ, TPR2, TPS8, TPX1, TRA2, TROL, TSB1, TSB2, TUA4, TUF, U2AF35B, U3D, U6acat, UBC14, UBC17, UBC19, UBC30, UBC31,
UBP1, UBP18, UBP24, UBP27, UBQ1, UBQ3, UGE1, UGT72B3, UGT78D1, UGT85A1, UGT88A1, UMAMIT1, UMAMIT10, UMAMIT2, UMAMIT6, UMAMIT8, UNE9, UPB1, UPF3, UVR3, UVR8, VAMP725, VAP27-1, VPS45, VSR2,
WIH2, WLIM1, WNK10, WOX10, WOX12, WPP2, WRKY35, WRKY39, WRKY51, WRKY56, WRKY71, XCP2, XID, XK-2, XLG1, XTH6, XYP1, YLS5, YSL7, YY1, ZAT, ZCF61, ZF2, ZFP4, ZFP8,
ZIP8, ZW18
